# inviable after spore germination, without cell division, cell cycle arrest with unreplicated DNA

Organism: Schizosaccharomyces pombe
Source: PomBase single-locus phenotype annotations

A phenotype in which a spore germinates to produce a cell that enters the cell cycle but then undergoes cell cycle arrest with unreplicated DNA, and eventually dies.

Genes whose perturbation gives this phenotype (2):
- cdc18 (MCM loader): cdc18delta (deletion, microscopy) PMID:7916658
- cdc20 (DNA polymerase epsilon catalytic subunit Cdc20): cdc20delta (deletion, Flow cytometry data) PMID:9356477

Identifier: FYPO:0004473
Synonyms: inviable following spore germination, without cell division, cell cycle arrest with unreplicated DNA; inviable germinated spore, without cell division, cell cycle arrest with unreplicated DNA; lethal after spore germination, without cell division, cell cycle arrest with unreplicated DNA
Parent terms: is a abnormal mitotic cell cycle arrest with unreplicated DNA; is a inviable after spore germination, without cell division, cell cycle arrest
